HDGFL3 (HDGF like 3) (part 4 of 4)
Homo sapiens, GTRD 20.06

Method: at least one ChIP-seq meta-cluster of the factor in the promoter, -1000 to +100 bp from the transcription start site

Bound genes, continued:
ENSG00000253102, NKILA, AL357033.3, ENSG00000203804, PPM1G, AC019257.2, LINC02875, CCDC107, ENSG00000271267, ENSG00000273270, MED24, RN7SL192P, SLC29A2, LYRM4, STXBP6, ENSG00000224948, YTHDC1, LUC7L3, TMEM123, AC091564.5, JMJD1C, DBIL5P, GTF3C1, SLC22A4, ST20,
SECTM1, VEGFB, ENSG00000279539, ENSG00000256844, PPA2, PAN3, ANKRD11-AS2, AC083880.1, LLGL2, AC073957.1, DNASE1, CLTCL1, CADPS2, FAM81A, AC008738.7, GRIPAP1, COA1, ATP1A3, RAB34, SLC43A2, ENSG00000148362, AC003688.2, FKBP1B, FXYD5, DMPK,
ZBTB47, CHD2, ENSG00000230157, MAP3K3, ARHGAP44, SLC35F6, ABHD1, SNHG11, THRIL, TRAPPC9, AMMECR1L, KIF17, KRT17, COL6A4P1, SERPINB6, ELOA-AS1, ZNF180, CYB5R4, GPR137B, NME3, CDK6-AS1, KEAP1, PYROXD1, ASAH1, AL592166.1,
SERPINA3, C5orf24, PIK3R2, ZFP41, TMCO4, APOBEC3D, BCAM, ANAPC7, LOC124900394, IQSEC1, AC092068.2, SIPA1, NUDT22, GALNT7-DT, HEBP2, CCSAP, KDELR2, RN7SKP130, SPSB3, ENSG00000234476, FAR1, SLC2A3, AP001107.5, KBTBD2, OSGEP,
SEPTIN9-DT, AC106795.3, EEFSEC, FANK1, TARDBP, NRDC, FAM53B-AS1, AXIN2, AC132938.2, SH3BP2, ANKRD54, CACHD1, INO80B, SLC25A6, GABARAPL2, TYW1B, SEL1L, HIPK1, DGKZ, LCN15, CCDC93, TESMIN, ZNF554, PDK2, ENSG00000228665,
PRKD2, MRPS22, TRIB1, ENSG00000215486, ENSG00000214141, GADD45G, ENSG00000243686, PARD3B, RNU6-453P, ENSG00000133961, IPO5, CORO1A, ENSG00000226825, AL138921.2, ENSG00000236012, PIP5K1B, ARFRP1, PSMA4, NDC80, WDR55, DST, GRK3-AS1, CYTH2, INKA2-AS1, PRELID1,
GTF3C2, LOC124904642, KCNAB3, AC124066.1, AC011472.3, MEIOC, SH2B1, ENSG00000258917, IFFO2, UBE2V2, ENSG00000234025, CNOT11, AP5Z1, TRIM8, RNF135, MMP11, SPOPL, ENSG00000249085, DLGAP3, CDYL2, CD37, CRABP2, P2RY2, KCNK13, LINC00622,
SNAP29, ANKAR, AC128687.2, ENSG00000275038, RAET1E-AS1, ABHD18, RBMX2, SYDE1, RHPN1, TCEA2, AC011005.4, RAB11A, TFIP11, ENSG00000261514, AKAP12, DENND3-AS1, C5AR1, TOR2A, VANGL1, DNAJC7, FAM193A, BOC, AC079210.1, FHL1, DNAJC2,
MIR6889, AL357314.1, NMRAL1, PXYLP1, SNAP47, ENSG00000283512, CTF1, ENSG00000213509, SYT2, RNF187, GSK3A, PAEP, MAFG, CDC25B, LPAR2, ENSG00000255236, ZNHIT2, RNU2-11P, AC127029.2, HAT1, TTYH3, TTC4, ENSG00000225185, RAB42, AC084018.2,
MIR6747, VPS9D1-AS1, BMP2K-DT, KHSRP, CRTAC1, COL16A1, PMM1, PAQR9, ZPR1, ANKS3, VPS53, NLRP1, RGS11, LOC124904522, LARGE2, SOBP, PLEKHM1, RPL7P11, SNORD4A, RELT, TLE1, DOHH, APOM, CCDC86, PEAR1,
LINC02481, CDC42EP4, CREB1, SNORA71C, SANBR, AL603832.1, SLC35D3, INTS2, ENSG00000229782, TLCD4, CCT7P1, CDK14, CORO2A, ENSG00000273796, RNU6-347P, AC018553.1, CNN2, SBNO2, KCNJ4, STT3B, RHBDF1, NIT2, SNORA3A, PI4KA, ANP32E,
CTDSP1, ENSG00000260498, UBE2H, CHKB-DT, AC026740.1, NCAM1-AS2, PPTC7, ELP2, RPS6KB2, ANKRD13C, G3BP2, AC135048.3, PCNX1, CCDC47, NDUFA3, CAMTA2, LSM3, TCF25, SLC4A7, KIF3A, ENSG00000246323, SLC7A7, MRPL37, PSMC6P2, FFAR2,
ENSG00000225947, GNG4, DOT1L-AS1, HHIPL1, TUSC2, RNU6-1003P, FBXL12, POLK, AL110115.1, RGS7, VPS13A, DYNC2I2, ATXN2, RN7SL554P, AC211476.2, ZNF3, AL050344.1, C20orf204, SNHG20, CDH3, KATNA1, RAD52, GMPR, SLC50A1, TMEM123-DT,
BRK1, RN7SL708P, STAT3, SMYD4, SP1, ENSG00000270598, LYG1, PTGFR, NEU4, AC012313.7, MIR4443, TPT1, ZNF551, AP001442.1, TESK2, PLXNA2, INF2, IGHMBP2, AC092316.1, CACNA1D, ARPC2, MTMR14, RNU11-3P, KIAA1143P2, DDX41,
RPL19P9, NUP160, XPC, H3P42, RSPRY1, SNORD1B, KPNA4, IGF2BP1, CACNG5, POR, ZMYND19, ENSG00000279063, ACP4, MBTD1, EEF2K, CEBPZOS, CAPN8, NCOR2, GDI2, VAMP8, PAOX, NDEL1, MIR3939, CACTIN, ENSG00000273066,
FAM89B, CTDSP2, SMCHD1, LTAP1, RARRES1, UCP2, ZFTA, UBA2, AC084117.1, APP, NHEG1, ZFP90, RGL3, WWC1, MIR6885, PLEKHA6, PCDH19, ENSG00000266824, BTAF1, GREB1L-AS1, ZFX-AS1, DMXL1, SLC19A1, ENSG00000236939, C1orf21-DT,
ATAD3B, ZNF217, PDPR, ENSG00000225905, AC022182.1, MAZ, DDAH2, DOK7, EPHA6, SYT9, NAA80, SLCO3A1, IFFO1, DSTYK, MACF1, FENDRR, AC138207.7, HOXA5, PLK1, OBSCN, TLCD4-RWDD3, FTCD-AS1, HECW1, AL732292.2, NDUFB2,
RASSF1, CYBC1, ENSG00000112541, ADAM8, LAMTOR2, AP003119.3, ASAP1, VARS2, CHD5, AC008743.1, PDHX, B3GALNT2, BANF1, INTS12, SYNJ1, ENSG00000261723, ZNF775, MRPL18, PXDN, AL121992.2, RFFL, RAP1GAP2, ETFBKMT, SLC25A11, ITSN1,
CAPN10, ENSG00000179342, AL033528.2, MARCHF10, SNX9, PDE9A, ACSS2, POM121C, CTNS, RN7SL377P, ENO3, TMEM74B, ENSG00000198134, ITGAE, CPNE7, PTPRC, CPOX, DGCR5-1, C10orf143, MED13, MIR5691, MACROD1, PPFIA3, MRPL55, MIR3195,
AL354892.1, RNF151, NUFIP1, MRPS2, AC093157.2, TSLIG3C, TLCD1, DRD4, RNF31, TET1, PPM1A, ENSG00000279306, PHF23, ATP2A1, PLCB3, SYNGR1, ELOVL2, ILF3, ENSG00000233937, SNORA9B, EPS8L1, SEPTIN7P6, BMPER, TMEM63C, ENSG00000268858,
AC005329.3, NRBP2, AMH, CCDC17, GP1BB, WDSUB1, PINK1, ENSG00000214549, DNM2, ULK1, CABP1, SCUBE3, UBQLN4, AC005606.2, SQLE-DT, MAB21L4, YTHDC2, ENSG00000237920, EIF4G2, ABCD3, AC103794.1, AC118755.2, UBP1, ARMC9, Z99916.3,
MAPT-IT1, CTNND2, MAPK15, AKAP13, PICART1, SACK1F, ATG7, PCDH1, CHD6, UTP4, SCAMP5, FAM76B, IRF2BP2, DNAJC25-GNG10, RAB40B, ENSG00000228034, ENSG00000237682, ENSG00000228624, SH3RF1, CLUH, MIR760, COX14, MAP3K12, ENSG00000250644, EPIST,
CTRB1, ENSG00000279713, SLC1A5, CRKL, LGALS3BP, NTHL1, MCTS2, TRPV1, SMAGP, ACAP1, SLC4A1, RS1, AL592424.1, ENSG00000271014, CPEB3, RPL13AP27, TLR5, HPS1, ENSG00000257488, DYRK3, SBF1, EGFLAM, TTLL10-AS1, ENSG00000260219, GPC1-AS1,
APLP2, WDCP, RNF207, ENSG00000283602, MIR200CHG, MIR6777, RAB30, KANSL1, AC104435.2, BBS7, ENSG00000215067, PDCD11, RGS10, ENSG00000223653, ENSG00000215905, CLCN7, RNU4-24P, MSRB1, TAF12, RMC1, GUSB, XYLT2, EBF3, ENSG00000234261, SREBF1,
ENSG00000256407, ZNF7, PPP2R3B, MIR1285-2, PFDN4P3, ENSG00000280233, BCL11A, FECH, MOG, BCS1L, RNU1-57P, CLEC4E, CAMSAP3, IKBKB, RN7SL716P, MAP7D2, MIR6797, ENSG00000219747, NIFK, DCTN2, DUSP12, OSBPL3, PPY, ENSG00000280968, AMN,
APTR, SLC16A8, LMLN, AC073314.1, ENSG00000233483, GCHFR, RPL31P52, CLK1, HNRNPMP1, ENSG00000259984, LINC01627, TK2, ENSG00000108958, FIGNL2-DT, ZNF213-AS1, SLC15A3, USP37, AC012645.4, SPECC1, TBC1D10A, ENSG00000142539, GON4L, IRX4, FGF11, LOC124902860,
AC009088.1, TM9SF3, SCX, MTF2, OVOL1, KLHL17, RAP2C, ATG14, FXYD6, ENSG00000261067, RASGRP2, CARS2, FOXN4, EIF4H, HDIP1, LZTS3, PWWP3A, SH2B3, LNCEGFL7OS, NAA25, HRH3, USH1C, DNAJC22, CIC, AC027277.2,
NEURL3, SAXO3, MSH5, CAPN2, FXR2, KLC4, AC018761.1, RRAGD, LOC124904975, ENSG00000258017, COPB2, AC009269.3, RFX3, CCDC30, RNU6-24P, ENSG00000244642, POLG, PPIAP68, MPRIP, EVPL, EEF1A2, NANOGP6, NFILZ, TNFRSF25, LRRC37A5P,
PPM1H, ACCS, MFSD2A, PRR5-ARHGAP8, TTPA, TMTC1, LRRC8D, UNC80, BARHL2, NT5DC1, MMP17, ASB16-AS1, HS3ST3A1, ABCA3, C19orf38, MIR200A, ENSG00000257341, CCDC136, CDRT15P3, AC008761.1, CHLSN, ENSG00000224302, AC010531.3, PHF20, ENSG00000235316,
UBE2V1P4, CYTH1, PPIAP81, EMID1, AC010913.1, PPP1R12B, RAI14, ENSG00000203709, SPATA31B1P, AL844908.2, AGO3, CREM, DENND2D, BTBD19, RIOK3, ENSG00000115239, PNCK, ENSG00000229590, TSPAN31, UNC5A, FBXO31, CA5A, ENSG00000241913, ENSG00000178882, ACYP2,
XRCC1, RBBP6, XIST, MARK4, ACADVL, IL4R, ENSG00000232879, CDCA8, ZKSCAN1, ZNF526, NDUFS7, WDR18, PLAC8, NKAIN4, TRADD, STUB1-DT, LOC105374971, CRTC2, FOXK1, DEPDC1, AC004975.2, DZIP1L, SCRN2, MIR3065, CRYBB2P1,
KCTD11, ZFHX3, AC124283.1, TNFAIP3, MPC1, EML1, ENSG00000260608, FLNC, MCCC1, SMAD2, RPL21P133, GPSM2, WDR83OS, EEIG1, PRKCA, KMT5A, LSS, SRMS, RNF126, H3-3A, RSAD1, ENSG00000254973, ABHD17C, PARS2, C1orf162,
NELFCD, OLFM1, ROM1, RNU6-968P, CAT, C1orf141, DHX32, RNU6-136P, ARNT, AC103724.3, TMC5, OSBP2, CHRNA7, SSH1, RN7SL444P, NR2C2, DDX51, CHAF1A, MIR6816, SLC75A1, ASF1B, GPKOW, TMEM191B, TP53AIP1, CRELD1,
FUCA2, ARHGEF11, ENSG00000182351, SLC4A2, MAML1, PCNX2, RPL9P11, NAGK, C11orf68, AC005225.2, LEMD1, MIR4655, CGB7, RN7SL19P, AL512770.1, CNNM2, HMGN2, PRPS1, AC040934.1, ENSG00000281267, AC006538.1, GPN2, ENSG00000262402, SURF6, AC010973.1,
FEN1, AC110285.4, RBISP4, STIMATE, DENND4A, ENSG00000233851, STK25, ENSG00000258384, ENSG00000279817, RPL37P1, RPS3AP26, NOG, TRAPPC13, ECHS1, HOXD9, ZDHHC17, MROH1, PSMD4, INTS7, TMEM171, ARAP1, AL359397.1, MIR1-1HG, HGS, SMIM10L2B,
ANKLE2, ENSG00000264070, HYMAI, DAB2IP, MSI1, CIMIP7, RGMA, ENSG00000229766, KNSTRN, MPC2, SHISA5, ENSG00000280057, PARP3, ENSG00000231005, AP4S1, NSD3, FAM86B3P, UCN2, AC020663.2, ATF1, LINC03135, OLIG1, FCMR, ENSG00000156273, RETREG1,
GPT2, NOL3, AVPR1B-DT, EN2, WNT9A, LMAN1L, DNAJB4, ENSG00000267048, SLC2A11, ENSG00000255182, CEP95, DVL3, GDI1, MST1, ENSG00000186543, Z95114.4, ENSG00000230289, C6orf118, ALOX15, RUNX3, COG4, MAP3K5, GMIP, TECPR1, HMGCL,
AL451007.2, TANGO6, DNAH2, PHTF1, RTN2, SMPD3, POLR1A, A1BG-AS1, SOS1, CCT5P2, AMDHD2, SYTL2, PRRC2B, DRAP1, SNORC, STK40, ENSG00000258077, NXT1, NPHP3-AS1, SLC25A22, FAM217B, WSCD1, RPL8, LRRC3-DT, PCSK9,
MOCOS, ARMC5, TPST2, LRRC28, YPEL3-DT, ITGA2B, THSD4-AS1, CYB5D2, NDRG3, ENSG00000264668, CSNK1A1, LITATS1, COMMD4, POLR2LP1, TMED2, TACC1, ATF3, RUNDC3B, GOLGA7, AHI1, SMG6, RNU6-376P, AP001626.1, KRTAP10-6, GPR146,
FGFR4, HS3ST2, NXF1, MIR6739, PLA2G6, MIB2, AC019131.1, RAB15, RBFOX3, AC005339.1, BEX3, TSKS, FAM184A, HYOU1, RPL7L1, ANP32A, ENSG00000111780, CLCN6, ZNF507, MIR141, VPS37B, NTAN1, ENSG00000275839, PIGQ, STPG1,
ELMO2, ENSG00000279452, RBP7, ATP6V0E2, CAPN12, POLR2E, MYOZ3, RN7SL811P, DCAF11, TUBGCP2, MED11, LINC01395, AL109923.1, CTBP1-DT, CCDC14, CDK16, TSACC, AC015909.4, TTC39C, AP1G2, C1QTNF12, ENSG00000235811, ANKS1A, RN7SL22P, ATP5MF-PTCD1,
ENO1P3, RNPEPL1, NUDT14, MAGI3, NRG4, AC010969.2, ENSG00000241499, AHCY, CENPX, ODR4, SESN1, AC243654.1, AVPR1B, ENSG00000240695, NT5DC2, HSD11B2, SLC13A3, HMG20A, LOC124900410, HACD1, UBXN11, PPIAP88, HBS1L, RARG, SIAH1,
AC018680.1, SEMA4C, AKIRIN2, CBFB, BBC3, RNU6-1126P, NDST1, ENSG00000237499, ENSG00000262691, ENSG00000278822, ENSG00000219926, DIO1, SYT6, RPL17P43, AL929472.3, ENSG00000235015, AL121845.4, PADI3, ENTR1, RYR2, USP46, SYDE2, ANKRD10, MISP3, MIR183,
SF1, PKN1, RAMP2-AS1, ENSG00000259020, AHRR, ENSG00000184414, AKAP5, AC006026.3, SYT12, MIR185, DEPTOR, CRACDL, RPL17P9, P3H4, AC009065.6, LOC105372725, IRS1, IQCH, AL450306.1, SIN3A, DKC1, GDF5, EXOSC8, ELL2, PSME1,
PPP1R35, PUM1, BCL10, GNAQ, AC018521.4, ALPL, ULK4, MIR6892, MIR3663, CRLF3, NFKBIB, ALDH3B1, AC116025.2, FAAP24, ENSG00000223899, LRRC59, UMODL1, AUNIP, HACL2, LRRC27, SULT4A1, ENSG00000234062, ZG16B, MIEN1, AC132192.1,
AC011445.2, AC138207.4, PALM, SAG, MAPK1, RADIL, HELZ2, ZC3H11A, ENSG00000273137, FOXJ2, NADSYN1, HUNK, CALY, ALAS1, ZMYM1, IL12A-AS1, MTDH, DFFA, NGLY1, ECHDC3, ENSG00000251467, TGFB1, TPD52, SHISA8, TNFAIP2,
ARMC8, AANAT, AL022323.2, ENSG00000226644, STEAP1, ENSG00000218803, ZMYND15, ENSG00000268434, ADCY3, AL135905.1, PTGDS, SRP68, MCOLN3, URB2, DDB1, NKPD1, UNC119, HCP5, MIR941-2, ENSG00000219201, ENSG00000236456, CSNK1E, BCL9, VASH1, KCNJ11,
TASP1, KAZALD1, MMP23B, ENSG00000267740, QRICH2, LOC124906378, ENSG00000229749, DMWD, SH3GL1, ITGB4, MARK3, FLNA, AC020558.1, USP28, CRTAP, ICMT-DT, ENSG00000225693, ENSG00000242675, MAP2K2, RPGR, ZC3HC1, AP001412.1, ENOPH1, SNX17, RAD23A,
MLLT3, NMRK2, TRMT44, ENSG00000184612, TM9SF4, BRD9, GSTT4, BUD31, AC005332.1, WDR12, ACD, FOXE3, RNA5SP41, AL157932.1, ENSG00000279692, C6orf47, RTKN2, DCST1-AS1, PANX1, MLLT10, SCDAL, ANKRD28, FFAR1, SUPT20H, ENSG00000254610,
DYNC2I1, RNU6-1284P, IQCH-AS1, ZFYVE28, ST14, TMEM191A, AL162258.2, ZMYND8, RASGEF1A, DDX11L5, ANK1, CDNF, FHAD1, AP001062.3, MIR34AHG, AC007405.2, PRR11, ADCY7, SLC67A1, ENSG00000244513, DENND1A, ENSG00000236430, ENSG00000197099, PATJ, CHCHD10,
TMCO2, COPG1, CTBP1, DACT3, KIF3C, TMEM210, RAPGEFL1, PTOV1-AS1, BIRC6, SEPTIN4-AS1, PRPH, SETD9, CAB39, TSPAN6, ENSG00000280916, ADAMTS7P1, SNORA77B, FAM222B, AMPD2, FRG1HP, LDB3, RNF170, RN7SKP12, LZTR1, RPS2P40,
SLC5A4-AS1, RN7SL633P, RNU6-609P, CCDC28B, ERAL1, TMEM25, RASSF5, MEF2C, DDN-AS1, CRHR1, SETD5, CLDN7, NEURL4, MRPL38, ENSG00000255835, CRACR2B, LYNX1, AC079174.1, ODC1, Z98884.2, RABGEF1, NFE2, AC008026.3, TMEM63B, TTLL9,
CFAP74, TCF7L2, MIX23, CCDC66, LINC02901, RECQL4, SMARCD3, LOC102723324, SGMS2, CRTC3, PECAM1, ENSG00000224988, PFN1, ENSG00000259258, MOV10L1, SCLY, ITPA, GNPNAT1, AC015727.1, CASTOR3P, MTRFR, RPL11P4, RPL21P60, DAP3, DAGLB,
SFXN4, ENSG00000233664, CHRD, SNRPE, HSPG2, RBM4B, DALRD3, SEMA3B, ENSG00000179277, CRLS1, PRIMA1, TFEB, NCBP2L, STN1, WDR35, SELENON, MIR4492, EPS15L1, ENSG00000273269, AL354811.1, RDM1P2, TWF2-DT, ZHX1, EME2, CYP26B1,
BACE2, COG7, EIF4G1, HSP90B1, GRM8, FLVCR1, PCSK4, ARHGAP20, SVIL, MATN2, CHRNE, POU2F3, ANPEP, AL049796.1, FANCA, AC005021.1, AC002401.3, CLIC3, UMPS, ZMYM2, FDPSP3, GIT1, FAM86C1P, SGSM1, ENSG00000231711,
PER1, EDEM1, SEC14L2, CABIN1, HSD11B1L, DPYSL4, SMG9, NAXEP1, TPD52L1, MIR6131, RN7SL100P, HCFC2, RRP7A, AC027575.2, ENSG00000236519, ENSG00000234336, POLR3A, PARD6B, ZRANB3, YBEY, AC099684.3, HMCES, WDR25, CEP250, ENSG00000235681,
MANF, ATP6AP1, ENSG00000185031, URGCP-MRPS24, AIFM3, ENSG00000228791, MORF4L2, TCTN3, AHCYL2, DYRK3-AS1, ENSG00000227438, WT1-AS, TMEM62, ENSG00000279656, ENSG00000231188, LOC124900293, GPR75-ASB3, KIAA1671, VOPP1, SIRAL1, AC008060.4, SCGB1D5P, AP1G1, GPI, TMEM120B,
DMTF1, AP003392.4, TST, DYNLT2, ENSG00000279929, LOC107987142, MAPK8, PRC1, ENGASE, SMYD5, ARID1B, ENSG00000230202, ATXN2L, SLC12A5, AC004803.1, ENSG00000267681, PPP1R12C, FNDC11, IL6R, LINC00690, PRKN, AK3, AP2S1, KLF16, ENSG00000213133,
NPM1, GTPBP6, CMC2, C17orf107, NTNG1, MIR1302-5, PPEF2, SLC3A1, AP001160.3, NFKB2, ENSG00000272661, SPATA2L, ENSG00000269026, WNT11, NAGS, MIR1302-3, AL022324.3, TRIQK, LPGAT1, DYNLL1, TMEM61, SLC38A10, MAPK8IP1, AC004000.1, TXNDC5,
PTPRF, VAV3, PIKFYVE, RNF38, TBXT, MLNR, BSCL2, ATAD2, MED18, PDE2A, UPB1, EYA2, SRM, CYP17A1-AS1, FZD4-DT, ADRA2B, MIR338, ZNF71, FPGS, NEIL1, MIR324, AL049747.1, TIRAP, FBXL16, SLC35D4,
MMP15, AGPAT2, DERL3, ARPC4-TTLL3, MIR3188, ENSG00000267314, AC013391.2, IMPDH1, MROCKI, IFNGR2, RNU7-35P, RNU6-57P, WASF3, LPCAT3, TRIP6, SLC39A13-AS1, CARMIL1, CPNE2, CGN, PLSCR3, FOXRED2, LMO1, MXRA8, ARHGEF3, MAP7D3,
CRTC1, RMI2, NAIF1, GRAMD4, ZNF101, SH2D4B, AC104123.1, AC092849.2, SNORA38B, LARP1, TIAM1-AS1, AC098850.2, WDR11, LOC105372705, PACS1, DDR2, ANKDD1A, ENSG00000271134, ENSG00000259970, ILF3-DT, B4GAT1-DT, SOWAHD, HOMER1, SOX21, PRR19,
CNIH3-AS2, MCM3AP, ENSG00000249786, CALHM6, RPL23AP10, ENSG00000273472, FAM50A, HRCT1, TTC23L-AS1, MMD, SLC35E1, C1QL1, AFG3L1P, GPRC5C, TBCB, AC004477.3, PACS2, CFAP46, PTPRU, FOXR1, FN3K, TMEM198, ATXN7L2, ENSG00000264630, GPR75,
STC2, RNU6-362P, DCAF12, HDGFL2, GFOD1, RPS12P12, CCDC13, LINC01206, NCAPG2, PSMA7, LINC01716, SOCS3, SUSD6, TCAF1, CYP1B1, ULK3, DDI2, TBX21, SH3BP1, FES, DKK3, LGI2, ZNF446, COL7A1, ENSG00000243023,
CNN3, ENSG00000229671, AC073263.1, CAPNS1, CCDC80, PSMD7, MIR193A, SHC2, ARX, MDK, NHSL1, ENSG00000229357, CATSPERQ, COL18A1, PCDH7, ZFHX2, AC005523.2, COQ9, SLC46A3, LOC124903398, DNAAF5, DNAAF3, WDR83, HSPB8, MAN1C1,
HIPK1-AS1, CNOT4, CPTP, AC010536.3, AC008608.2, AL645608.7, ATG4B, AP2B1, ZNF469, WDR20, SLC6A8, IST1, AL008721.1, FOSL1, RCC1L, AC112484.1, AC008906.1, STX10, IGSF11, KDM5C, GATAD2B, PPP3CB-AS1, SNORA78, MORN3, CFAP298,
AC105137.2, ITGB1BP1, RNU5E-4P, SH3BP5, MIR6893, MIR6780A, ACKR2, SOAT1, HYAL2, MCM2, GGCX, AC106782.5, LINC01962, TENT5C-DT, HES6, HAPLN2, AC138028.5, LGR4, RN7SL574P, AP003068.1, OCRL, PRXL2B, ENSG00000279872, SNRPA1, ZNF598,
RNU6-612P, ENSG00000279369, MATR3, AC127496.6, PLCG1, PLCD3, UAP1L1, TMEM179, DIDO1, CCDC159, TLX1, AC103702.1, ZNF777, GALNT2, ENSG00000201592, MIR642B, SLC31A2, ESRRB, UEVLD, PTGES2, ENSG00000201428, LOC107984948, WDR97, ENSG00000182621, ATP13A2,
OLFML2B, MIR6871, ISCA1, EFHD1, FXN, DMAC2, TMEM222, RNPS1, ENSG00000259347, MIR6855, PAIP2, ENSG00000282865, PRELID3A, CTDNEP1, CAMK2N1, DSG2-AS1, PGAP6, RNY4P6, GLRB, LINC00173, KDM3B, AC007922.2, BAIAP3, PIN1, RPN1,
UBALD1, ENSG00000226510, FAM120AOS, SLC16A2, ASB1, TIAM1, OTULIN-DT, FHIP2B, NDUFS3, L3MBTL2, TNFRSF13C, NPC1, AC005954.2, VWF, ZSWIM8, AL109945.1, GPALPP1, TSEN54, RNA5SP476, DEPDC5, IMPA1, ZNF500, KIF23, RMND5B, MVD,
CPSF3, GNAI1, PRKCZ-DT, RBM24, CDS2, MNAT1, LOC101929609, ARHGAP19-SLIT1, GALNT14, R3HDM4, SACK1B, DDIAS, ACAD10, GOLGA3, SLC43A1, PDCD5, AGO2, EHMT1, ENSG00000264538, RCCD1, ENSG00000273341, DAZAP1, ATP6V1FP1, P2RY11, PPP1R13L,
ENSG00000267261, LAMC1, CALM2, ENSG00000254197, MAD2L2, DNAJC25, RAB9B, ALDH1L1, ENSG00000233929, ENSG00000272660, ENSG00000279283, ZBTB42, SNRPG, NODAL, AC008737.3, ENSG00000228974, AC027796.5, AC026202.2, RNU6-206P, UVSSA, LINC03235, ENSG00000268173, TRPM2, OPN3, URGCP,
ENSG00000263126, TOP6BL, ADAMTS13, PLEKHN1, CHD4, ALG11, ENSG00000159216, IMPA2, BCAP29, PEX10, POLB, PCGF6, DRC3, ENSG00000239413, CPEB1-AS1, ENSG00000235058, HMGN1P10, RAP2C-AS1, PTCH2, GALR2, RNA5SP287, PPARA, UBL4A, CEP350, AC127521.1,
PLEKHM2, ENSG00000246889, PFKP, PRR29-AS1, COL9A2, ENSG00000280067, KCND3, ENSG00000271970, SLC41A1, XRCC3, WDR43, SLC25A5, ENSG00000253618, MARCHF3, PPP1R35-AS1, MANEAL, PRPF3, OXLD1, RUNDC3A, LCE3A, ENSG00000271181, ENSG00000261485, EVL, MIR4797, GRHL1,
PRPF8, RNA5SP130, ENSG00000223745, YWHAQ, PPP1R14A, MIDN, DGCR8, CHPF, UNC79, RNASEH2C, NCCRP1, LINC03008, CSRP1-AS1, ATM, RN7SL34P, ERV3-1, CNTN2, LETM1, FGD5-AS1, PTOV1, ENSG00000275468, HVCN1, ABL2, LINC01503, RN7SKP258,
LRRC78P, SIRT1, CRYZL2P-SEC16B, PDE4C, GAD1, PNPO, DHRS11, ENSG00000280148, AL023806.1, EIF4EBP3, HSP90AA1, ZNRF2, HMGN1, RPLP1, DIS3L2, ENSG00000280530, ANKRD27, CSNK1G2, SNORA17A, KLHL36, CALCOCO2, MIR219A1, RBMS2, SMIM24, ABI2,
MIR375, AKAP9, CHD1L, BRWD1, NOP35P1, ENSG00000233672, LCAT, ENSG00000236281, KCTD6, ENSG00000281420, CDKL2, GLYR1, METTL23, MTCO2P19, TMEM200B, SCAMP4, LACC1, ZNF696, ACOX2, IFITM10, EPS8L2, UBN2, GBA1, MAN1B1, AC015818.2,
TRNAU1AP, FANCM, MBD6, ALDH7A1, BMP7, SHE, ENSG00000172746, ACTN4, TMEM18, AC004241.2, SRC, CYFIP2, WWC2-AS2, CCDC122, CDC20, AC004471.1, RTEL1-TNFRSF6B, PPP2R5A, PROKR1, WDR45B, PRKAR1A, LINC02846, AC004771.3, DDX56, MIR4688,
LARS2, LOC124900423, KMT2C, KCTD19, TMBIM7P, LRP1, FOXN3, AL590714.1, ANAPC2, CAPN1, TEF, FZD4, EIF4ENIF1, NRIP3-DT, EP300-AS1, STAR, LOC124900464, AC007686.3, ENSG00000279372, ENSG00000280069, MIR4664, MEGF6, AC087741.1, PPP1CA, FBRSL1,
ACBD4, SERPINF1, MBOAT7, KCNAB2, PTPN23, MYO19, VPS35L, PIGS, ANKRD20A18P, SNORD1A, RAB11FIP1, TRIM56, LINC00668, CDK5RAP3, RRM2B, RC3H2, GIGYF2, PRR18, AC105020.5, ENSG00000273784, ENSG00000259357, EEF1AKMT3, WWC2, CAPRIN1, LOC107984851,
ABI3, GPER1, UTS2, TMEM39B, NLRC4, Z99572.1, AL596087.3, SLC16A13, ENSG00000225505, IER2, ZNF574, FCHO2, ZNF319, TMED6, ZNF440, SIVA1, IL40, ENSG00000255872, ENSG00000237517, CNGA4, LY75, MAFB, CSTF3, ZBED4, ENSG00000064489,
ENSG00000280318, CNTNAP1, CARS1, ZNF354A, NSUN2, GSPT1, CHEK2, YME1L1, ERCC2, ODF4, AC010335.1, OSBPL5, FAM53B, ENSG00000260657, SP4, ENSG00000230084, AP3M2, RRAGC-DT, ENSG00000250461, ENSG00000280023, ENSG00000274269, MAN2B1, KIAA2013, BAD, COL18A1-AS1,
TCTN2, AC010319.4, SH3YL1, ENSG00000267477, HAUS6, CYP26C1, SCARF2, PRKCQ-AS1, USP49, CLDN14, YIF1B, FASN, PARP10, RN7SKP2, FASTK, KHDRBS1, TERB1, TSC2, FKBP15, SACK1E, NPHP3, EIF1AX, DZIP1, AC243829.1, RPL7L1P16,
CLK2, ENSG00000280152, GAS7, CNDP2, ENSG00000144785, JADE2, ATP6V0A1, LINC03036, AIF1L, HIF1AN, ENSG00000255642, ATP5MF, SEC24B-AS1, RAD9A, AL359764.1, SLC2A4RG, RDH10, SLC38A1, AOPEP, ZDHHC23, ENSG00000279443, TSKU, TMED7, PLPPR2, ENSG00000280260,
ENSG00000261915, BICRA-AS2, MIEF1, ENSG00000173366, LOC400622, CD70, C12orf75, CCDC92B, PVR, SLC2A1-DT, PPM1E, CNTD1, LINC00355, UAP1, KCNQ1DN, OSTM1, RNU6-780P, PJVK, PDXK, GTPBP1, ANO4, METRNL, SOCS7, ARL10, ENSG00000260081,
ENSG00000251623, GUCD1, TRIM80P, HPN, CHTOP, ADSS1, ENSG00000234705, SRPK2, MYH9-DT, RASL12, NOL4L, RN7SL646P, RNU6-866P, ABHD8, DENND4B, SYCE2, ATXN7L3, ATP5MC1, ARMCX4, PGAM1, LINC01558, MAPKAPK5, AC007036.3, ENSG00000225446, ALX3,
CELF4, TBX1, SF3A1, TTLL8, KLHDC9, ENSG00000179967, TTC7B, GCNA, C1orf35, KATNB1, GAPVD1, MIR3908, SUMO3, GBX1, SOX21-AS1, TOX4, ARID4B, TMEM178B, ENSG00000105988, LARP4, OGA, B3GALT5-AS1, ABR, AFAP1, RFXANK,
PLD2, ARMC6, MCOLN1, AC104758.2, FUBP1, RNU7-170P, STXBP5, MIR200B, TOP1MT, MCM5, PNP, HOXD13, CUL5, SPINDOC, KLHDC4, SPEG, AL049539.1, CLPTM1, RRP12, ENSG00000213561, GSTP1, AC134772.1, PHACTR2, ENSG00000279908, ENSG00000270189,
RFTN1, ADAMTS19, KHNYN, STK11, PRSS36, EIF3K, CORO7, HIF1AP1, TEP1, YARS1, TMEM65, STARD10, ENSG00000272438, ENSG00000282933, XPO6, TH2LCRR, GRIK4, KCTD1, RNY1P12, LINC03129, RNU4-51P, AC005387.2, MYG1, CSNK1D, DCAF15,
RWDD2A, LEPROTL1, RSPH6A, PDLIM7, DNAJB5-DT, WNT7B, TRIM62, SH3BGR, GTF3C6P3, RNU4-39P, IDUA, ENSG00000272081, ENSG00000199880, SOD1, PCID2, MIR194-2HG, C1orf56, AL357033.1, ARHGAP19, COMTD1, ENSG00000233098, WRNIP1, SAMD4A, POLR3E, SAFB,
ENSG00000268797, POTEH, CTRL, LMF1, PSPN, OTUD3, PAQR4, GART, CAVIN1, MAP3K11, ZNF697, ZNF232, AZIN2, TMEM250, TBC1D16, OSCP1, EYA3, ENSG00000279700, NAPRT, ATIC, KIF18B, NPHS2, TPST1, SDK2, BOLA2P2,
TRIM71, UQCC3, FAM241B, ABHD16B, HELZ, CAND2, ENSG00000103200, ADI1, ZBED1, G6PC3, ENSG00000253445, AC117490.2, FIGNL1, MAP2K5, AC099518.6, NKAIN1, OLIG2, CNTFR, AC012181.1, ENSG00000232352, NSUN4, AC005332.4, LOC105369728, ZNF337, MPST
